phenylalanyl-tRNA aminoacylation
Mus musculus, Gene Ontology annotations

The process of coupling phenylalanine to phenylalanyl-tRNA, catalyzed by phenylalanyl-tRNA synthetase. The phenylalanyl-tRNA synthetase is a class-II synthetase. However, unlike other class II enzymes, The activated amino acid is transferred to the 2'-OH group of a phenylalanine-accepting tRNA. The 2'-O-aminoacyl-tRNA will ultimately migrate to the 3' position via transesterification.

Identifier: GO:0006432
Parent terms: is a tRNA aminoacylation for protein translation
Aspect: biological process
Evidence codes: IBA biological aspect of ancestor; IEA electronic annotation; ISO sequence orthology; ISS sequence or structural similarity

Genes annotated directly (4):
- Fars2 (phenylalanine-tRNA synthetase 2, mitochondrial): involved in, IEA; ISS; IBA; ISO
- Farsa (phenylalanyl-tRNA synthetase, alpha subunit): involved in, IEA; ISS; IBA; ISO
- Farsb (phenylalanyl-tRNA synthetase, beta subunit): involved in, IEA; ISS; IBA; ISO
- Lrrc47 (leucine rich repeat containing 47): involved in, IEA
